peptidyl-proline 4-dioxygenase activity
Bos taurus, Gene Ontology annotations

Catalysis of the reaction: peptidyl L-proline + 2-oxoglutarate + O2 = peptidyl trans-4-hydroxy-L-proline + succinate + CO2.

Identifier: GO:0031545
Parent terms: is a peptidyl-proline dioxygenase activity
Child terms with annotated genes: procollagen-proline 4-dioxygenase activity (4); hypoxia-inducible factor-proline dioxygenase activity (4)
Aspect: molecular function
Evidence codes: IBA biological aspect of ancestor

Genes annotated directly (1):
- EGLN1 (egl-9 family hypoxia inducible factor 1): enables, IBA

Further genes annotated to more specific terms (7):
EGLN2, EGLN3, P4HA1, P4HA2, P4HA3, P4HB, P4HTM
